CASK (calcium/calmodulin dependent serine protein kinase)
Homo sapiens, KEA3, HIPPIE library

Content: binding partners from HIPPIE

Interacting proteins (129):
RBBP6 BNIP3L AKAP9 GTSE1 ARIH1 RELA GRIN2A EEF2 TMEM17 SRPK2 NEDD1 ERBIN NDEL1 SLC16A6 RBM5 CSNK2A2 DUSP10 DLG4 TGOLN2 CASKIN1 GLS2 IL15RA PPP4R3A MAPRE1 HNRNPL
COPS7A RBM10 EPB41 MLLT6 NRXN2 DLG1 ID1 TIAM1 GRIK2 PRC1 KCNJ12 SF3B2 EIF3E SDC4 SLAIN2 LAMP1 SDC2 FOXRED2 APBA1 TBR1 NRXN3 TRIM22 SDC3 PPM1B KCNA4
WHRN RPH3A WNT7B TUBB3 FCHSD2 CACNA1B PARD3B PRKCI GCNT3 MARK2 NTRK1 EP300 ELL2 DNAJC5 DTNB LIN7B KLHL2 LIN7C RPA2 RAB3A KLC4 EPS8 DUS3L DDX54 FRMD7
ZNF785 ZNF414 CSN2 NPHS1 ABLIM1 ATP2B4 TSPYL2 PRKD2 PARD6G P2RX7 MARS1 CDK9 F11R CEP128 CD2AP TUBA1A PHAF1 HGS TUBG1 KIF26B FMR1 KIF2A MAPRE2 SPATA2 CADM1
CNTNAP4 PLEKHA7 PCBP2 NRXN1 SDC1 LIN7A UIMC1 PKP2 MYBPHL PRPF3 ARHGEF7 MED1 CASK ELAVL1 PTGS2 SH2D4A KIRREL3 PLK2 EZR RBM14 RBPMS SNTB2 MYCL IL18 PRNP
PCM1 KCNJ14 PTPDC1 TANC1
